Organism: Danio rerio
Source: Gene Ontology annotations
Aspect: biological process
Evidence codes: IEA electronic annotation

Genes annotated directly (3):
- atp6v1ab (ATPase H+ transporting V1 subunit Ab): involved in, IEA
- ak2 (adenylate kinase 2): involved in, IEA
- ak1 (adenylate kinase 1): involved in, IEA

Further genes annotated to more specific terms (33):
- adpgk2 (ADP-dependent glucokinase 2)
- aldob (aldolase, fructose-bisphosphate B)
- aldoca (aldolase, fructose-bisphosphate C, a)
- aldocb (aldolase, fructose-bisphosphate C, b)
- atp5f1c (ATP synthase F1 subunit gamma)
- atp5f1e (ATP synthase F1 subunit epsilon)
- atp5mf (ATP synthase membrane subunit f)
- becn1 (beclin 1, autophagy related)
- eno1a (enolase 1a, (alpha))
- eno4 (enolase 4)
- gapdh (glyceraldehyde-3-phosphate dehydrogenase)
- gck (glucokinase (hexokinase 4))
- gpia (glucose-6-phosphate isomerase a)
- gpib (glucose-6-phosphate isomerase b)
- hkdc1 (hexokinase domain containing 1)
- insra (insulin receptor a)
- mrpl24 (mitochondrial ribosomal protein L24)
- mt-atp8 (ATP synthase 8, mitochondrial)
- parga (poly (ADP-ribose) glycohydrolase a)
- pargl (poly (ADP-ribose) glycohydrolase, like)
- pfkla (phosphofructokinase, liver a)
- pfklb (phosphofructokinase, liver b)
- pfkmb (phosphofructokinase, muscle b)
- pfkpa (phosphofructokinase, platelet a)
- pfkpb (phosphofructokinase, platelet b)
- pgam1b (phosphoglycerate mutase 1b)
- pkma (pyruvate kinase M1/2a)
- pkmb (pyruvate kinase M1/2b)
- si:ch211-140m22.7 (si:ch211-140m22.7)
- si:dkey-21c1.4 (si:dkey-21c1.4)
- si:dkey-22n8.3 (si:dkey-22n8.3)
- tpi1a (triosephosphate isomerase 1a)
- tpi1b (triosephosphate isomerase 1b)

GO term: ATP metabolic process
The chemical reactions and pathways involving ATP, adenosine triphosphate, a universally important coenzyme and enzyme regulator.
Identifier: GO:0046034
Synonyms: ATP metabolism
Parent terms: is a nucleoside triphosphate metabolic process; is a purine ribonucleotide metabolic process; is a purine ribonucleoside triphosphate metabolic process
Child terms with annotated genes: glycolytic process (23); ATP biosynthetic process (8); ATP generation from poly-ADP-D-ribose (2)
